osteoprogenitor cell
Danio rerio, ZFIN single-gene phenotypes, by affected structure or process

Identifier: ZFA:0009184
Synonyms: osteoprogenitor cells
Parent terms: is a anatomical entity; is a single fate stem cell
Aspect: zebrafish anatomy

Genes whose perturbation gives this phenotype (1):
- stat3 (signal transducer and activator of transcription 3 (acute-phase response factor)): (decreased amount) stat3<mdu35/mdu35> ZDB-PUB-240111-21
